Organism: Homo sapiens
Source: Harmonizome dataset GeneRIF Biological Term Annotations
Set type: biological term
Association: gene-biological term associations from literature-supported statements describing functions of genes
Measurement: association by literature curation

Genes (1224):
AARS1, ABCA1, ABCA3, ABCA4, ABCB1, ABCB4, ABCB5, ABCB6, ABCC1, ABCC2, ABCG2, ABCG5, ABCG8, ACACA, ACADM, ACE, ACHE, ACP5, ACSL6, ACTA1, ACTG1, ACTN2, ACVR1, ACVRL1, ADAM12,
ADAMTS13, ADAMTS18, ADAMTS4, ADAMTS5, ADAR, ADGRG1, ADH4, ADIPOQ, ADIPOR1, ADIPOR2, ADM, ADORA2A, ADRA1A, ADRA2C, ADRB1, ADRB2, ADRB3, AEBP1, AFP, AGER, AGTR1, AGTR2, AHCY, AHR, AIMP1,
AIP, AIPL1, AIRE, AK2, AKR1B10, AKR1C3, AKR1D1, AKT1, AKT2, AKT3, ALB, ALDH3A2, ALDH7A1, ALK, ALPL, AMELX, AMER1, ANGPT1, ANGPT2, ANGPTL3, ANO5, APBA2, APBB1, APC, APCS,
APOA1, APOA5, APOB, APOC2, APOE, APOH, APP, AQP4, AQP5, AQP7, AR, ARF6, ARID1B, ARL6, ARMS2, ARRB2, ASH1L, ASPA, ATF2, ATG16L1, ATL1, ATM, ATP13A2, ATP1A2, ATP1A3,
ATP2A3, ATP5IF1, ATP6V0A1, ATP6V1B1, ATP7B, ATR, ATXN2, ATXN3, ATXN8OS, AURKB, AURKC, AVPR2, AXL, B2M, BACE1, BAP1, BARX1, BBS10, BBS4, BCAR1, BCHE, BCL11A, BCL2L1, BDKRB1, BDKRB2,
BDNF, BEST1, BHMT, BICD2, BIRC3, BIRC5, BLM, BMPR1A, BNIP3, BOK, BPNT2, BRAF, BRCA1, BRCA2, BRIP1, BSCL2, BST2, BTK, C3, C5, C9orf72, CA8, CABYR, CACNA1A, CACNA1C,
CACNA1F, CACNA1G, CACNA1S, CACNG2, CALCA, CAPN3, CASP3, CASP8, CASQ2, CASR, CAV1, CBS, CCAR1, CCL17, CCL2, CCL20, CCL5, CCM2, CCN2, CCND1, CCR5, CD163, CD177, CD19, CD22,
CD247, CD3G, CD52, CD55, CD59, CDH1, CDH2, CDK2, CDK4, CDK5R1, CDK5RAP2, CDKL5, CDKN1A, CDKN1B, CDKN2A, CEACAM5, CENPA, CETP, CFH, CFHR5, CFTR, CHD7, CHEK1, CHGA, CHM,
CHMP2B, CHRM3, CHRNA1, CHRNA4, CHRNB1, CHRND, CHST6, CKB, CLCN1, CLCN7, CLDN5, CLIC4, CLN3, CLOCK, CLU, CMKLR1, CNBP, CNGA3, CNGB3, CNN2, CNR1, CNR2, CNTNAP2, COCH, COL10A1,
COL11A2, COL1A1, COL2A1, COL4A1, COL4A2, COL4A3, COL4A4, COL4A5, COL6A1, COL6A2, COL7A1, COL8A1, COL8A2, COMP, COMT, COX10, CP, CPOX, CRB1, CRB2, CREBBP, CRHR1, CRISP3, CRYAA, CRYAB,
CRYBB1, CRYBB2, CRYGD, CSF1R, CSH1, CSH2, CSRP3, CST3, CTLA4, CTNNB1, CTSC, CTSK, CX3CR1, CXCL10, CXCL11, CXCL13, CXCL8, CXCL9, CXCR1, CXCR2, CXCR4, CXCR5, CYBB, CYLD, CYP11B1,
CYP11B2, CYP17A1, CYP19A1, CYP1A1, CYP1A2, CYP1B1, CYP21A2, CYP26B1, CYP27A1, CYP2A6, CYP2B6, CYP2C19, CYP2C9, CYP2D6, CYP3A4, CYP3A5, DAG1, DAPK1, DARS2, DBP, DCAF17, DCC, DCLRE1C, DCN, DDX11,
DEFA1B, DEFB4A, DEPTOR, DES, DHCR24, DHCR7, DICER1, DKC1, DLC1, DLL4, DMD, DMPK, DNAH1, DNAH8, DNAJB6, DNASE1, DNM2, DNMT3A, DNMT3B, DOK1, DPP4, DPYD, DRD1, DRD2, DRD4,
DSC2, DSG1, DSP, DSPP, DTNBP1, DUOXA1, DUSP5, DUX4L1, DYNC1H1, DYNC2H1, DYSF, DYT7, ECE1, EDA, EDAR, EDN1, EDN3, EDNRB, EFHC1, EFNA1, EFTUD2, EGF, EGFR, EGLN1, EGR1,
EHD3, EHMT1, EHMT2, EIF2B1, EIF2B2, EIF2B5, EIF2S1, EMD, EN2, ENAM, ENG, ENO2, ENPP7, EP300, EPM2A, EPO, EPOR, ERAP1, ERBB2, ERCC1, ERG, ERVW-1, ESCO2, ESR1, ESR2,
ESRRB, ESRRG, EVC, EWSR1, EXT1, EXT2, EXTL3, EYA4, EYS, EZR, F11, F12, F2R, F7, F8, F9, FAAH, FABP2, FADD, FAS, FASLG, FASN, FAT4, FBLN1, FBN1,
FBXO32, FCGR2A, FEN1, FGB, FGD1, FGD4, FGF23, FGF3, FGFR3, FGG, FHL1, FHL2, FKBP5, FKRP, FLCN, FLNA, FLT1, FLT3, FMO3, FMR1, FN1, FNDC5, FOXE1, FOXE3, FOXF2,
FOXG1, FOXP2, FOXP3, FPGS, FPR2, FRAS1, FREM2, FSHB, FSHR, FZD4, G6PC3, G6PD, GAA, GABRB3, GABRE, GABRG2, GADD45A, GADD45B, GAL, GALE, GARS1, GAS6, GATA1, GATA4, GATA5,
GBA1, GC, GCH1, GCK, GDF5, GFAP, GFM1, GH1, GH2, GHR, GHRL, GJB1, GJB2, GLC1C, GLI3, GLRA1, GLRX, GLUD1, GNAS, GNAT2, GNE, GNRH1, GNRHR, GP1BA, GPD1,
GPR78, GPSM2, GPX1, GPX4, GRIA2, GRIN1, GRIN2A, GRK3, GRM6, GRN, GSK3B, GSN, GSTM1, GSTO1, GSTT1, GUCY2D, H1-1, H19, H2AX, HADHA, HAMP, HAS1, HBB, HCAR2, HCRT,
HEXA, HFE, HGF, HIF1A, HLA-B, HLA-C, HLA-DPA1, HLA-DRB1, HLA-E, HLA-G, HMBS, HMGA2, HMGCR, HMOX1, HNF1A, HNF1B, HNF4A, HNRNPA2B1, HOXB4, HOXB5, HOXD13, HPRT1, HPSE, HR, HRAS,
HSD11B2, HSD17B1, HSD17B2, HSD17B3, HSP90B1, HSPA4, HSPA5, HTR1A, HTR2A, HTRA1, HTT, HYCC1, ICAM1, ICAM4, IDDM17, IDH1, IDH2, IDS, IER3, IFNG, IFNL3, IGF1, IGF1R, IGF2, IGFBP5,
IHH, IKBKG, IL10, IL12B, IL15, IL17A, IL17RA, IL18, IL1A, IL1B, IL1R2, IL1RAPL1, IL1RN, IL2, IL21, IL23A, IL27, IL2RG, IL37, IL4I1, IL5, IL6, ILDR1, IMPDH1, INHA,
INHBA, INS, INSR, IQGAP1, IQSEC1, IRAK4, IRF6, IRF7, IRGM, ITGA2B, ITGAM, ITGB1, ITGB2, ITGB3, ITPR1, JAK2, JPH3, JUP, KARS1, KCNA1, KCND2, KCNJ10, KCNJ11, KCNK3, KCNK9,
KCNQ1, KCTD18, KDM6B, KDR, KHDRBS1, KIT, KLK3, KLRK1, KMT5A, KRAS, KRIT1, KRT1, KRT12, KRT13, KRT14, KRT19, KRT23, KRT3, KRT4, KRT5, KRT71, KRT9, KSR1, L1CAM, LAMA1,
LAMB2, LAMTOR2, LDLR, LEP, LGI1, LHCGR, LIPG, LIPH, LITAF, LMBR1, LMNA, LOC647859, LOXL1, LPAR6, LRP5, LRP6, LRRK2, LTBP2, LY96, LZTS1, MAGI2, MAK, MAOA, MAP3K3, MAPK1,
MAPK14, MAPK3, MAPK8, MAPT, MASTL, MBP, MBTPS2, MCM3, MDC1, MDM2, ME1, MECP2, MED12, MEFV, MEGF10, MEN1, MERTK, MFN1, MGLL, MGMT, MICA, MIR1206, MIR1290, MIR134, MIR143,
MIR145, MIR17HG, MIR196A2, MIR205, MIR223, MIR24-1, MIR301A, MIR34A, MIR375, MIR487B, MIR612, MIR655, MITF, MKI67, MLC1, MLH1, MMP1, MMP12, MMP14, MMP2, MMP20, MMP9, MNX1, MPO, MPV17,
MPZ, MRE11, MRPL44, MRX82, MS4A2, MSH2, MSH6, MSLN, MSRA, MSRB2, MSTN, MT-ND5, MT-TE, MT-TM, MT1A, MTF1, MTHFR, MTNR1A, MTNR1B, MTOR, MTRR, MUC16, MUSK, MUTYH, MVK,
MYC, MYD88, MYF5, MYH8, MYH9, MYO15A, MYO5B, MYO7A, MYOC, MYP13, NAGK, NAGLU, NAGS, NAMPT, NAT1, NAT2, NBN, NCF1, NCR1, NCR2, NCR3, NDRG2, NDUFV1, NDUFV3, NEFH,
NEWENTRY, NF1, NF2, NFKBIA, NGF, NGFR, NIPBL, NKX2-1, NKX3-1, NLGN3, NLGN4X, NLRP3, NOD2, NODAL, NOS2, NOS3, NOTCH1, NOTCH3, NOX5, NPC2, NPHS1, NPHS2, NPPB, NPR2, NR0B1,
NR1H3, NR1I2, NR2E3, NR3C1, NR4A1, NR4A2, NR4A3, NR5A1, NRAS, NRG1, NRG3, NRL, NRXN1, NSD1, NSD2, NSDHL, NTRK1, NTRK3, NUB1, NUP214, NUP62, NUP98, OCA2, OCRL, OPA1,
OPA3, OPN1LW, OPN1MW, OPN4, OPRD1, OPRM1, OSMR, OTOF, OXTR, P2RX7, P2RY12, P3H1, PABPC1, PADI4, PALB2, PAPPA, PARK7, PAWR, PAX1, PAX6, PAX9, PCSK9, PDCD6IP, PDE6C, PDE8B,
PDHA1, PDK4, PDPK1, PDS5B, PDXK, PER2, PEX14, PEX16, PEX6, PGD, PGR, PHB1, PHOX2B, PIEZO1, PIK3CA, PIK3CG, PIK3R1, PINK1, PITX2, PITX3, PKD1, PKD2, PKP2, PLA2G10, PLA2G4A,
PLCG2, PLEKHG4, PLN, PLP1, PMP22, PMS2, PNKD, PNLIP, PNPLA6, POLDIP3, POLG, POMC, PON1, POU2F1, POU4F3, PPARD, PPARG, PPFIA1, PPP1R14A, PPP1R1B, PRDX6, PRF1, PRICKLE2, PRKAA1, PRKAA2,
PRKAR1A, PRKCD, PRKN, PRL, PRNP, PROC, PRODH, PROKR2, PROS1, PRPH, PRPH2, PRPS1, PSEN1, PSMD4, PTAFR, PTCH1, PTEN, PTGS2, PTH1R, PTPN1, PTPN11, PTPN13, PTPN22, PTTG1, PTX3,
PXN, PYY, QPCT, RAC1, RACGAP1, RAD50, RANBP2, RAPSN, RARB, RARRES2, RB1, RBBP8, RBM20, RBM4, RBP4, RCHY1, RDH8, REEP1, RELN, REM2, REN, RET, RETN, RGS2, RGS3,
RGS4, RGS5, RHOA, RHOB, RHOT1, RHOT2, RIGI, RLBP1, RLN2, RLS4, RMRP, RNF8, RNU4ATAC, ROBO3, ROGDI, ROR2, RP1, RPE65, RPGR, RS1, RUBCN, RUNX1, RUNX2, RYR1, RYR2,
S100A12, S100A4, S100A9, S100B, SACK1H, SAFB, SAFB2, SALL1, SALL4, SAMD4A, SAMHD1, SCA20, SCARB1, SCGB1A1, SCLT1, SCN1A, SCN1B, SCN2A, SCN4A, SCN5A, SCN9A, SCNN1B, SCO2, SDC2, SDCCAG8,
SDHC, SDHD, SEC16A, SEC16B, SEC62, SELE, SELENOW, SERPINA1, SERPINA12, SERPINB2, SERPINB3, SERPINE1, SETBP1, SETD2, SF1, SF3B1, SFTPC, SGCE, SGSH, SH3BP2, SH3GL2, SHANK3, SHBG, SHH, SHOX,
SIL1, SIRT1, SIRT6, SIRT7, SIX6, SKIC3, SKIL, SKP2, SLC16A2, SLC17A5, SLC19A1, SLC22A1, SLC22A5, SLC26A4, SLC28A1, SLC2A1, SLC2A10, SLC2A4, SLC30A8, SLC33A1, SLC34A1, SLC40A1, SLC46A2, SLC4A11, SLC52A3,
SLC5A5, SLC6A19, SLC6A2, SLC6A3, SLC6A4, SLC7A9, SLC8A1, SLCO2B1, SLITRK1, SMAD1, SMAD3, SMAD4, SMARCB1, SMC1A, SMPD1, SNAI1, SNCA, SNCAIP, SOD1, SOX10, SOX2, SOX4, SOX9, SP1, SPAG11B,
SPATA16, SPATS2L, SPG7, SPINK5, SPN, SQSTM1, SRC, SRCAP, SRD5A2, SREBF1, SRPK1, SRSF5, SRSF7, SRY, SSTR2, SSTR3, SSTR5, SSX2IP, ST6GALNAC5, STAT1, STAT3, STAT5A, STAT5B, STK11, STK38,
STOX1, STUB1, SUCLA2, SUMO1, SUMO2, SUMO3, SYN3, SYNGR1, TAC1, TACSTD2, TAP1, TARDBP, TBC1D32, TCERG1, TCF7L2, TCIRG1, TERF1, TERT, TET2, TFAP2A, TFF3, TFPI, TFPI2, TGFB1, TGFB3,
TGFBI, TGFBR1, TGFBR2, TGM6, TH, THAP1, THBS1, THPO, THRA, THRB, TIMP1, TIMP2, TLR1, TLR10, TLR2, TLR3, TLR4, TLR6, TLR7, TLR8, TLR9, TMEM126A, TMEM134, TMIE, TMPRSS2,
TMPRSS3, TNF, TNFRSF10B, TNFRSF11A, TNFRSF11B, TNFRSF13B, TNFRSF1A, TNFRSF1B, TNFRSF8, TNFSF10, TNFSF11, TNFSF14, TNMD, TNNC1, TNNI3, TNNT2, TNNT3, TOM1L1, TOMM40, TOX, TP53, TP63, TP73, TPI1, TPRN,
TPSAB1, TPSB2, TRAF6, TRD, TREM1, TREX1, TRG, TRH, TRIM21, TRIM63, TRPS1, TRPV1, TRPV3, TRPV6, TRRAP, TSC2, TSHR, TSPY1, TTR, TUFM, TULP1, TWIST2, TWNK, TYMP, TYMS,
TYR, UBE2N, UBE2V2, UBR1, UCHL1, UCP2, UCP3, UGT1A1, UGT1A6, UGT1A9, UGT2B17, ULBP2, UMOD, UNG, USB1, USH2A, VAPB, VCP, VEGFA, VHL, VKORC1, VLDLR, VSX1, VWF, WAS,
WASHC5, WDR36, WDR62, WFDC2, WFS1, WIPF1, WNK1, WNK4, WNT7A, WT1, XDH, XIAP, XPA, XPO1, YAP1, YARS1, YWHAH, ZBED6, ZEB1, ZIC3, ZMPSTE24, ZNF148, ZNF214, ZNF804A

Set: affected
